FOXL2 (forkhead box L2)
Homo sapiens, ChEA3 tissue library, liver

Content: genes co-expressed with the factor in samples of this tissue

Co-expressed genes (300):
HCN2 HOXC13 SLC7A5 IGFL1P1 BEGAIN GPR156 HOXC11 DMRTA2 JPH3 CALHM3 DLX4 FOXE1 TEX36 LRFN4 GBX2 SH3GL2 BASP1 MYO10 EIF1P4 TRIP13 FBXL16 KCNJ12 GLP2R MGAT5B HOXC9
LLNLR-271C9.1 NCOR2 TKT RP11-810P12.1 KIAA1549 FOXL2NB CCN5 FOXN1 HOXC10 LY6K HOXC5 TCOF1 LMO1 KIF26A NSUN2 GRIN2D FOXM1 TRABD2A YBX1 PLCD3 SIX2 SHISAL1 CCT5 ALPP NUP188
AVPR2 CCDC166 CAD SLC6A7 EEF1A2 HUWE1 CDKN2A L1CAM PRSS21 RP11-546B8.6 CLPTM1L PRPF8 TLX3 PKN3 CDK5R2 ADCY3 PODXL2 HR MCM2 SET HMX3 MYO1E DPY19L2P5 LRP8 CIZ1
KRT81 CHRM4 RPL7P3 FTSJ1 RIMS4 CITED1 FIBCD1 CRTC3 RP11-666O2.4 KRT9 SMC1A MYPN HOXC6 RNF182 NUP210 RP11-428O23.1 PRRC2B SNRNP200 MCIDAS CHAF1A MFSD12 CDC6 AC024162.2 ZMYND19 NPTX1
RAD21 NCAPD2 TMEM250 WNT10B UHRF1 RRP1B CBX2 SPMAP2 ICE1 SMIM45 HPDL SPINK5 ARHGAP39 RP1-85D24.1 PIK3C2B AE000658.25 PSMC3IP IRAK1 VIT LHX5 DDX23 RP11-350O14.18 PITX1 FOLR1 NONO
NPY4R2 RHOV ANKRD13B TSSK5P CTC-295J13.3 FAM81A RABL6 SPINK13 PLEC SBK3 C5orf34 CTD-2571E19.3 NYAP2 HNRNPAB AC016717.1 HNRNPA1P38 NPY4R SLC16A6 INCENP SPINK6 GCN1 OR2Z1 ENTR1 PPP1R26 RP1-258N20.3
AHRR AKR1B1 AC073415.2 PDZD4 CTD-2228K2.2 AC005559.3 PGAM5 RPL8 CDC25B ULK1 COL6A4P1 TINCR KCNJ18 BRPF1 EXOSC2 STXBP1 RIBC2 SCARA5 ELF4 CH507-42P11.2 SLC12A3 NELFB PASD1 RNF212 SENP3
NDOR1 MYBL2 MN1 PFAS DHX37 SAMD11 MPP2 ALPG FLYWCH2 KIF18B CEP72 FLNA ART1 DBF4B LDHB PPM1G KLHL35 GABRQ AP000705.6 ZNF860 ALPI MNX1 AC138647.1 OR51B4 SPDL1
DCAF13P2 NPM1P9 NOP2 TIMELESS BCAR3 PITPNM1 MMP17 NKD2 NMNAT2 MSLNL HNRNPA1P33 CHD3 LARP1 GPRIN1 CHRNA9 DYNC2I2 EYA4 GATA2 AC092570.1 GEMIN4 SIM2 NUP160 RAD51L3-RFFL RP11-718M20.5 WBP11
LAS1L CD55 NACC1 HASPIN PDXK CDK16 RP1-290F12.3 SF3A1 ECEL1P3 DYNC1H1 POLA1 SEC16A RPL35 C20orf141 MUC12 NEURL1 IRS4 OLR1 GDF1 RAB35 TSR1 KCNQ4 COX4I1P2 RFWD3 CEP55
QSOX2 RP6-24A23.6 HCFC1 PAX4 ABL1 PTBP1 BTBD3 PRR5L RSPH4A SLC38A1 EIF3B SETD1B RP11-342M3.2 GART KMT5AP1 FNDC10 STIP1 TONSL PRPF19 RP11-157J24.1 RP11-31H15.2 RP3-389A20.5 NCAPG2 POLR2A KCNK15
PDGFRB TEAD1 GAL A4GALT PHF19 C8orf33 FOXO6 AVPI1 DLX3 RP11-573D15.1 RP5-860F19.8 CYCSP6 TBX1 CEACAMP11 CRYBA2 PWP2 PKM PLP2 MAML1 ASTN1 CCDC77 FZD10 CH507-42P11.8 GTF3C4 CTD-2287O16.3
